GO term: aldose 1-epimerase activity
Species: Saccharomyces cerevisiae S288C
Database: Gene Ontology annotations
Description: Catalysis of the reaction: alpha-D-glucose = beta-D-glucose. Also acts on L-arabinose, D-xylose, D-galactose, maltose and lactose.
Identifier: GO:0004034
Parent terms: is a racemase and epimerase activity, acting on carbohydrates and derivatives
Aspect: molecular function
Evidence codes: IBA biological aspect of ancestor; IDA direct assay; IEA electronic annotation; RCA reviewed computational analysis

Genes annotated directly (3):
- GAL10 (bifunctional UDP-glucose 4-epimerase/aldose 1-epimerase): enables, IDA PMID:14764091; IEA; RCA (part of galactose catabolic process; occurs in cytosol; has input beta-D-galactose; has output alpha-D-galactose)
- YNR071C (aldose 1-epimerase superfamily protein): enables, IBA
- YHR210C (aldose 1-epimerase superfamily protein): enables, IBA
